# polycystic kidney disease 1

Organism: Danio rerio
Source: Alliance of Genome Resources disease annotations
Evidence codes: IEA electronic annotation

A autosomal dominant polycystic kidney disease that has material basis in autosomal dominant inheritance of mutation in the PKD1 gene on chromosome 16p13.3.

Associated genes (4):
- myca (MYC proto-oncogene, bHLH transcription factor a): marker via orthology, IEA based on MYC (Hsa)
- mycb (MYC proto-oncogene, bHLH transcription factor b): marker via orthology, IEA based on MYC (Hsa)
- pkd1a (polycystic kidney disease 1a): implicated via orthology, IEA based on PKD1 (Hsa), Pkd1 (Mmu)
- pkd1b (polycystic kidney disease 1b): implicated via orthology, IEA based on PKD1 (Hsa), Pkd1 (Mmu)

Identifier: DOID:0110858
Synonyms: adult polycystic kidney disease type 1; adult polycystic kidney disease, type I; APKD1; PKD1; polycystic kidney disease type 1; polycystic kidney type 1, autosomal dominant disease
Parent terms: is a autosomal dominant polycystic kidney disease
